protein prenyltransferase activity
Candida parapsilosis CDC317, Gene Ontology annotations

Catalysis of the covalent addition of an isoprenoid group such as a farnesyl or geranylgeranyl group via thioether linkages to a cysteine residue in a protein.

Identifier: GO:0008318
Parent terms: is a prenyltransferase activity; is a catalytic activity, acting on a protein
Aspect: molecular function
Evidence codes: IEA electronic annotation

Genes annotated directly: enables, IEA (5):
BET2 BET4 CDC43 RAM1 RAM2
